Oryza punctata: curated Gene Ontology annotations
Source: UniProt-GOA
Evidence codes: ISS sequence or structural similarity

plastid (cellular component, GO:0009536)
- matK (Maturase): located in, ISS PMID:10588717
